Organism: Homo sapiens
Source: Enrichr library Rummagene kinases
Set type: gene sets mined from supplementary tables of open-access papers
Resource: https://rummagene.com/

Genes (243):
ABI3BP, ACHE, ADAM8, ADAM9, ADAMTS12, ADGRA2, ADGRB1, ADGRB3, AEBP1, AGR2, AGRN, AKAP12, ANGPT2, ANGPTL2, APOD, APOE, AQP1, AREG, ASPN, BAG2, BGN, BMPR1B, C3AR1, CAV1, CAVIN1,
CCBE1, CCDC80, CCL5, CD34, CD36, CD44, CDH11, CDH2, CDKN2A, CDS1, CEACAM1, CEACAM5, CEACAM6, CEACAM7, CHI3L1, CHP1, CHP2, CHRDL1, CKMT1A, CKMT1B, CLDN7, CLEC3B, CMA1, COL1A1, COL1A2,
COL3A1, COL4A1, COL4A2, COL4A6, COL5A1, COL5A2, COL6A2, COL6A3, CTSG, CTSL, CTSV, CXADR, CXCL10, CXCL11, CXCL13, DESI1, DPT, DSC2, ECM1, ECSCR, EIF4EBP1, ELF3, ELK3, EMCN, EMILIN1,
EMILIN3, ENO1, ENO2, ENPEP, EPCAM, EPN3, EPS8L1, ERBB2, ERBB3, ERMP1, ETV4, F3, FAP, FBLN5, FBN2, FBP1, FGFR2, FGFR3, FN1, FNDC3A, FOXC2, FREM1, FST, GALNT7, GDF15,
GREM1, HIF1A, HIPK2, HSPB1, ICAM1, ID4, IGF1, IGFBP7, IL11, IL1A, IL1B, INHBA, IRF6, ITGA1, ITGA11, ITGA2, ITGA3, ITGA5, ITGA6, ITGA7, ITGA8, ITGB1, ITGB4, ITM2A, JAG1,
JAM2, KRT1, KRT19, LAMA1, LAMA3, LAMB3, LAMC1, LAMC2, LGALS1, LIFR, LOXL2, LRG1, LUM, LY96, MEOX2, MET, MFAP4, MISP, MMP1, MMP10, MMP12, MMP13, MMP14, MMP3, MMP9,
MUC1, MYH11, MYLK, NDRG1, NID2, NRP2, P3H1, P3H2, PDPN, PGK1, PKM, PLA2G2A, PLA2G3, PLAU, PLAUR, POPDC3, POSTN, PRELP, PRSS8, PSG1, PSG3, PSG4, PSG6, PSG7, PSG8,
PSG9, PTGDS, PTGS2, PTTG1, PTTG2, PTTG3P, PTX3, PXDN, RAC2, RB1, RBM47, RELN, RORA, RTN4, RUNX1T1, S100A14, SAMSN1, SCNN1A, SELE, SEMA3E, SERPINA1, SERPINE1, SERPINH1, SHB, SLC2A1,
SLPI, SNAI1, SNAI2, SORD, SP1, SPARC, SPINK5, SPP1, SRC, SRGN, STAB2, STAT1, SULF1, SV2B, TF, TFPI2, TGFB1, TGFBI, THBS1, TIMP1, TIMP4, TJP3, TNC, TNFRSF12A, TNFSF10,
TNFSF13, TNXA, TNXB, TPM2, TPSAB1, TPSB2, TSPAN1, TYMP, VAV2, VAV3, VCAN, VEGFA, VEGFC, VPS13A, VWA2, WARS1, WNT5B, ZC3H12A

Set: PMC9035872-DataSheet 2.xlsx-MET V SES-Unnamed 12 MET
Study: PMC9035872
